Organism: Danio rerio
Source: Alliance of Genome Resources disease annotations
Evidence codes: IEA electronic annotation

Associated genes (4):
- oxt (oxytocin): marker via orthology, IEA based on AVP (Hsa)
- pomca (proopiomelanocortin a): marker via orthology, IEA based on POMC (Hsa)
- pomcb (proopiomelanocortin b): marker via orthology, IEA based on POMC (Hsa)
- avp (arginine vasopressin): marker via orthology, IEA based on AVP (Hsa)

Disease: Wernicke-Korsakoff syndrome
A nutritional deficiency disease that is characterized by ophthalmoplegia, ataxia, change in mental status and acute onset of severe memory impairment without any dysfunction in intellectual abilities, and has material basis in thiamine deficiency.
Identifier: DOID:10915
Synonyms: alcohol-induced encephalopathy; Korsakoff's amnesic syndrome; Korsakoff's psychosis; Korsakoff's syndrome; Korsakoff Psychosis; Korsakoff syndrome
Parent terms: is a thiamine deficiency disease; is a Memory Disorders; is a Alcohol Amnestic Disorder
